Anastomosing hemangioma
Homo sapiens, Orphanet rare diseases and associated genes

Identifier: ORPHA:675359
Parent terms: is a Benign vascular tumor; is a Rare genetic vascular tumor

Associated genes (3):
- GNA11 (G protein subunit alpha 11): disease-causing somatic mutation(s), PMID:31189994
- GNA14 (G protein subunit alpha 14): disease-causing somatic mutation(s), PMID:29574926
- GNAQ (G protein subunit alpha q): disease-causing somatic mutation(s), PMID:28084343
